# ciliary body morphogenesis (GO:0061073)

Organism: Mus musculus
Source: miEAA, GO Annotations indirect mature

microRNAs (9):
- mmu-miR-24-3p
- mmu-miR-541-5p
- mmu-miR-34b-5p
- mmu-miR-181a-5p
- mmu-miR-16-5p
- mmu-miR-15a-5p
- mmu-miR-199b-3p
- mmu-miR-34c-5p
- mmu-miR-124-3p
